GOBP_REGULATION_OF_CATECHOLAMINE_SECRETION
Mus musculus, MSigDB 2026.2.Mm, GO biological process

regulation of catecholamine secretion

Exact source: GO:0050433

Members (62):
Ptger3 Rtn4 Syt1 Pcp4 Crh Grm5 Crhr2 Htr6 Oxt Abat Dtnbp1 Sncg Cxcl12 Gck Adra2c Adora3 P2ry12 Agt Oxtr Stx1a Htr2a Pink1 Rab3a Cnr1 Grk2
Plcd1 Myo5a Kcnb1 Syt11 Adra2a Syt7 Grm2 Slc18a1 Chrna4 Syt4 Oprk1 Chrm5 Sdhd Ghsr Crhr1 Entpd1 Adora2b Chga Chrna7 Gabbr1 P2ry1 Adora2a Chrnb2 Prkcb Oprl1
Hc Snca Hrh3 Drd2 Cartpt Agtr2 Kcna2 Chrna6 Htr1b Ptgs1 Drd3 Pnoc
